SPO11 (Homo sapiens): relations recorded in MSigDB transcription factor motif sets

SPO11 has its expression controlled by FOXO4; HSF1; HSF2; LEF1; TCF4.